Disease: Hyporeflexia
Species: Homo sapiens
Database: DisGeNET, curated associations
UMLS: C0151888
Class: Finding

Associated genes (6):
- PMP22 (peripheral myelin protein 22): score 0.40; CTD; 1 papers
- ABHD12 (abhydrolase domain containing 12, lysophospholipase): score 0.40; GENOMICS_ENGLAND; 1 papers
- ABAT (4-aminobutyrate aminotransferase): score 0.30; CTD; 1 papers
- CHRNB2 (cholinergic receptor nicotinic beta 2 subunit): score 0.30; CTD; 1 papers
- ATXN7 (ataxin 7): score 0.30; CTD; 1 papers
- TTPA (alpha tocopherol transfer protein): score 0.30; CTD; 1 papers
